Organism: Aspergillus nidulans FGSC A4
Source: Gene Ontology annotations
Aspect: molecular function
Evidence codes: IBA biological aspect of ancestor

Genes annotated directly (3):
- ANIA_04684: enables, IBA
- ANIA_10805 (putative lipase): enables, IBA
- ANIA_01798 (putative ab-hydrolase associated lipase): enables, IBA

GO term: sterol ester esterase activity
Catalysis of the reaction: a sterol ester + H2O = a fatty acid + a sterol + H+.
Identifier: GO:0004771
Synonyms: sterol esterase activity
Parent terms: is a lipase activity; is a carboxylic ester hydrolase activity
